# phosphoenolpyruvate transmembrane transport

Organism: Canis lupus familiaris
Source: Gene Ontology annotations
Aspect: biological process
Evidence codes: IEA electronic annotation

The directed movement of phosphoenolpytuvate across a membrane.

Genes annotated directly (1):
- SLC25A35 (solute carrier family 25 member 35): involved in, IEA

Identifier: GO:0089722
Parent terms: is a phosphoenolpyruvate transport; is a carboxylic acid transmembrane transport
